Organism: Homo sapiens
Source: Alliance of Genome Resources disease annotations
Evidence codes: IAGP association of genotype and phenotype

Associated genes (1):
- MAFB (MAF bZIP transcription factor B): implicated, IAGP

Disease: Duane retraction syndrome 3
A Duane retraction syndrome that has material basis in heterozygous mutation in the MAFB gene on chromosome 20q12.
Identifier: DOID:0061029
Synonyms: Duane retraction syndrome 3 with or without deafness; Duane retraction syndrome type 3; Duane syndrome type 3; DURS3
Parent terms: is a autosomal dominant disease; is a Duane retraction syndrome
